Phenotype: xanthophore
Species: Danio rerio
Database: ZFIN single-gene phenotypes, by affected structure or process
Description: A pigment cell derived from the neural crest. Contains carotenoid pigments in structures called pterinosomes or xanthosomes. This gives an appearance ranging from a golden yellow to orange and red.
Identifier: ZFA:0009198
Parent terms: is a anatomical entity; is a pigment cell; part of integument
Aspect: zebrafish anatomy

Genes whose perturbation gives this phenotype (103):
- akr1b1.1 (aldo-keto reductase family 1, member B1 (aldose reductase), tandem duplicate 1): (decreased pigmentation) akr1b1.1<sa30579/sa30579> ZDB-PUB-190615-12
- aqp3a (aquaporin 3a): (decreased amount) aqp3a<tVE1/tVE1>; i149Tg; i186Tg ZDB-PUB-170517-10
- asip1 (agouti signaling protein 1): (increased amount) asip1<iim08/iim08> ZDB-PUB-190308-8
- bch: (quality) bch<ti282b/ti282b> ZDB-PUB-060503-2; (desaturated yellow) bch<ti282b/ti282b> ZDB-PUB-970210-32; (decreased pigmentation) bch<ti282b/ti282b> ZDB-PUB-970210-32
- bil: (quality) bil<m429> (AB) ZDB-PUB-060503-2; (absent) bil<m429/m429> (AB) ZDB-PUB-970210-31
- blc: (unpigmented) blc<ty89/ty89> ZDB-PUB-970210-32; (quality) blc<th204b/th204b> ZDB-PUB-060503-2; (low saturation) blc<ts23/ts23> ZDB-PUB-970210-32; 6 more
- bli: (quality) bli<tl240c> ZDB-PUB-060503-2; (desaturated yellow) bli<tl240c/tl240c> ZDB-PUB-970210-32; (decreased pigmentation) bli<tl240c/tl240c> ZDB-PUB-970210-32
- bnc2 (basonuclin zinc finger protein 2): (quality) bnc2<utr16e1> ZDB-PUB-060503-2; (decreased amount) bnc2<utr16e1/utr16e1> ZDB-PUB-130709-8
- bri: (decreased pigmentation) bri<tm42c/tm42c> ZDB-PUB-970210-32; (low saturation) bri<tm42c/tm42c> ZDB-PUB-970210-32; (low saturation) bri<tu269/tu269> ZDB-PUB-970210-32; 21 more
- bs: (absent) bs<two22/two22> ZDB-PUB-130605-17; (decreased amount) bs<two22/two22> ZDB-PUB-130605-17
- bst: (low saturation) bst<tp223b/tp223b> ZDB-PUB-970210-32; (low saturation) bst<tp223b/tp223b> ZDB-PUB-970210-33; (decreased pigmentation) bst<tp223b/tp223b> ZDB-PUB-970210-32; 3 more
- cax1 (cation/H+ exchanger protein 1): (decreased pigmentation) cax1<sa10712/sa10712> ZDB-PUB-190615-12; (circular) cax1<sa10712/sa10712> ZDB-PUB-190615-12
- cco: (decreased pigmentation) cco<ty86b/ty86b> ZDB-PUB-970210-32; (decreased pigmentation) cco<ta87/ta87> ZDB-PUB-970210-32; (quality) cco<ta87/ta87> ZDB-PUB-060503-2; 3 more
- clx: (low saturation) clx<tj244/tj244> ZDB-PUB-970210-32; (pigment granule composition) clx<tj244/tj244> ZDB-PUB-970210-33; (decreased pigmentation) clx<tj244/tj244> ZDB-PUB-970210-32; 2 more
- coo: (desaturated yellow) coo<tw33/tw33> ZDB-PUB-970210-32; (decreased pigmentation) coo<tw33/tw33> ZDB-PUB-970210-32; (quality) coo<tw33> ZDB-PUB-060503-2; 3 more
- cot: (decreased pigmentation) cot<tv205b/tv205b> ZDB-PUB-970210-32; (desaturated yellow) cot<tv205b/tv205b> ZDB-PUB-970210-32; (quality) cot<tv205b/tv205b> ZDB-PUB-060503-2; 3 more
- cpamd8 (C3 and PZP like alpha-2-macroglobulin domain containing 8): (decreased amount) WT + CRISPR4-cpamd8 + CRISPR5-cpamd8 ZDB-PUB-200422-75; (decreased amount) WT + CRISPR2-cpamd8 + CRISPR3-cpamd8 ZDB-PUB-200422-75
- csf1a (colony stimulating factor 1a (macrophage)): (spatial pattern) csf1a<hkz9/hkz9> ZDB-PUB-180913-20; (cell migration disrupted) csf1a<hkz9/hkz9> ZDB-PUB-180913-20
- csf1b (colony stimulating factor 1b (macrophage)): (decreased amount) csf1b<hkz10/hkz10> ZDB-PUB-180913-20
- csf1ra (colony stimulating factor 1 receptor, a): (area density) csf1ra<tm236b/+> ZDB-PUB-970210-33; (decreased amount) csf1ra<tg17/tg17> ZDB-PUB-970210-33; (quality) csf1ra<te220> ZDB-PUB-060503-2; 49 more
- dhrsx (dehydrogenase/reductase X-linked): (quality) dhrsx<j20e1> ZDB-PUB-060503-2
- dicer1 (dicer 1, ribonuclease III): (increased amount) ba3Tg + MO1-dicer1 ZDB-PUB-190308-12; (increased amount) dicer1<sa9205/sa9205>; ba3Tg ZDB-PUB-190308-12
- edi: (decreased pigmentation) edi<tc245c/tc245c> ZDB-PUB-970210-32; (quality) edi<to255b/to255b> ZDB-PUB-060503-2; (low saturation) edi<tl35/tl35> ZDB-PUB-970210-32; 42 more
- ednrba (endothelin receptor type Ba): (spatial pattern) ednrba<b140> ZDB-PUB-130709-8
- enz: (decreased amount) enz<b431> (AB) ZDB-PUB-080801-14; (decreased size) enz<b431> (AB) ZDB-PUB-080801-14; (decreased amount) enz<os15/os15> ZDB-PUB-080801-14; 2 more
- erbb3b (erb-b2 receptor tyrosine kinase 3b): (decreased amount) erbb3b<wpr2e2/wpr2e2> ZDB-PUB-080602-12
- fet: (quality) fet<ty107> ZDB-PUB-060503-2; (brown) fet<ty107/ty107> ZDB-PUB-970210-33; (decreased pigmentation) fet<ty107/ty107> ZDB-PUB-970210-32; 2 more
- foxd3 (forkhead box D3): (quality) foxd3<zdf10/zdf10> ZDB-PUB-060503-2
- galr1a (galanin receptor 1a): (area density) galr1a<t1npm/t1npm> ZDB-PUB-200108-6
- gart (phosphoribosylglycinamide formyltransferase): (pigment granule decreased amount) gart<hi3526bTg/hi3526bTg> ZDB-PUB-090706-19
- gch2 (GTP cyclohydrolase 2): (spatial pattern) gch2<vc44/vc44> ZDB-PUB-190322-11
- gmps (guanosine monophosphate synthase): (pigment granule decreased amount) AB + MO1-gmps ZDB-PUB-090706-19
- gpatch3 (G-patch domain containing 3): (decreased amount) TU + MO1-gpatch3 ZDB-PUB-170412-5
- h3-3a (H3.3 histone A): (decreased amount) h3f3a<db1092/db1092> ZDB-PUB-201208-7
- impdh1a (inosine monophosphate dehydrogenase 1a): (absent) AB + MO1-impdh1a ZDB-PUB-150226-2
- kcnj13 (potassium inwardly rectifying channel subfamily J member 13): (spatial pattern) kcnj13<db230/db230> ZDB-PUB-120215-11
- kef: (white) kef<ta65b/ta65b> ZDB-PUB-970210-33; (decreased pigmentation) kef<tf229/tf229> ZDB-PUB-970210-32; (quality) kef<ta65b> ZDB-PUB-060503-2; 7 more
- leo1 (LEO1 component of Paf1/RNA polymerase II complex): (decreased amount) leo1<la1186/la1186> ZDB-PUB-100302-4
- ltk (leukocyte receptor tyrosine kinase): (spatial pattern) ltk<j9s1/j9s1> ZDB-PUB-130709-8
- mat: (composition) mat<ti280/ti280> ZDB-PUB-970210-32; (quality) mat<ti280> ZDB-PUB-060503-2
- meox1 (mesenchyme homeobox 1): (decreased amount) meox1<tm26/tm26> ZDB-PUB-070212-14
- mitfa (melanocyte inducing transcription factor a): (decreased amount) mitfa<w2/w2> (AB) ZDB-PUB-990823-5
- mlk: (decreased pigmentation) mlk<te1a/te1a> ZDB-PUB-970210-32; (desaturated yellow) mlk<te1a/te1a> ZDB-PUB-970210-32; (quality) mlk<tv10/tv10> ZDB-PUB-060503-2; 6 more
- mycbp2 (MYC binding protein 2): (low saturation) mycbp2<tg265a/tg265a> ZDB-PUB-970210-32; (decreased pigmentation) mycbp2<tg265a/tg265a> ZDB-PUB-970210-32; (decreased amount) mycbp2<th36b/th36b> ZDB-PUB-970210-35; 107 more
- nob: (pigment granule composition) nob<tt288/tt288> ZDB-PUB-970210-33; (decreased pigmentation) nob<tt288/tt288> ZDB-PUB-970210-32; (low saturation) nob<tt288/tt288> ZDB-PUB-970210-32; 2 more
- paics (phosphoribosylaminoimidazole carboxylase, phosphoribosylaminoimidazole succinocarboxamide synthetase): (pigment granule decreased amount) paics<hi2688Tg/hi2688Tg> ZDB-PUB-090706-19; (quality) paics<hi2688Tg> ZDB-PUB-060503-2; (absent) paics<hi2688Tg/hi2688Tg> ZDB-PUB-040708-1
- pax3a (paired box 3a): (decreased amount) WT + MO3-pax3a ZDB-PUB-080422-3
- pax7a (paired box 7a): (pterinosome morphology) WT + MO1-pax7a ZDB-PUB-080422-3
- pch: (desaturated yellow) pch<ts292e/ts292e> ZDB-PUB-970210-32; (decreased pigmentation) pch<ts292e/ts292e> ZDB-PUB-970210-32
- pio: (quality) pio<tc276c/tc276c> ZDB-PUB-060503-2; (decreased pigmentation) pio<ts41/ts41> ZDB-PUB-970210-32; (decreased pigmentation) pio<tc276c/tc276c> ZDB-PUB-970210-32; 12 more
- pk: (absent) pk<two19/two19> ZDB-PUB-130605-17; (decreased amount) pk<two19/two19> ZDB-PUB-130605-17
- plin6 (perilipin 6): (carotenoid vesicle aggregated) plin6<wsu2/wsu2> ZDB-PUB-170301-2
- pol: (desaturated yellow) pol<ti224/ti224> ZDB-PUB-970210-32; (quality) pol<ty32b/ty32b> ZDB-PUB-060503-2; (quality) pol<ty124d/ty124d> ZDB-PUB-060503-2; 6 more
- prdm1a (PR domain containing 1a, with ZNF domain): (desaturated yellow) prdm1a<tp39/tp39> ZDB-PUB-970210-32; (decreased pigmentation) prdm1a<tp39/tp39> ZDB-PUB-970210-32; (decreased amount) prdm1a<tp39/tp39> ZDB-PUB-970210-32
- prl (prolactin): (decreased amount) prl<ihb183/ihb183> ZDB-PUB-160105-3; (decreased amount) prl<ihb182/ihb182> ZDB-PUB-160105-3
- prps1a (phosphoribosyl pyrophosphate synthetase 1A): (decreased amount) prps1a<sd60/sd60> ZDB-PUB-200422-10; (decreased amount) prps1a<sd59/sd59> ZDB-PUB-200422-10
- puz: (desaturated yellow) puz<tp49c/tp49c> ZDB-PUB-970210-32; (decreased pigmentation) puz<tp49c/tp49c> ZDB-PUB-970210-32
- qua: (quality) qua<to241b> ZDB-PUB-060503-2; (quality) qua<tc276a> ZDB-PUB-060503-2; (low saturation) qua<tc276a/tc276a> ZDB-PUB-970210-33; 33 more
- radil (Ras association and DIL domains): (decreased pigmentation) WT + MO1-radil ZDB-PUB-070827-2
- ric: (quality) ric<tb212> ZDB-PUB-060503-2; (decreased pigmentation) ric<tb212/tb212> ZDB-PUB-970210-32; (low saturation) ric<tb212/tb212> ZDB-PUB-970210-32; 3 more
- rnf2 (ring finger protein 2): (decreased size) rnf2<ibl31/ibl31> ZDB-PUB-130927-13; (decreased branchiness) rnf2<ibl31/ibl31> ZDB-PUB-130927-13; (decreased branchiness) rnf2<ibl30/ibl30> ZDB-PUB-130927-13; 1 more
- sah: (desaturated yellow) sah<tq251e/tq251e> ZDB-PUB-970210-32; (decreased pigmentation) sah<tq251e/tq251e> ZDB-PUB-970210-32
- sbl: (desaturated yellow) sbl<to4/to4> ZDB-PUB-970210-32; (decreased pigmentation) sbl<to4/to4> ZDB-PUB-970210-32
- scarb1 (scavenger receptor class B, member 1): (decreased amount) scarb1<vp32rc1/vp32rc1>; wprt22Tg (AB) ZDB-PUB-190530-11; (decreased amount) scarb1<vp32rc1/vp32rc1> (AB) ZDB-PUB-190530-11; (absence of anatomical entity) scarb1<ibl4/ibl4> (AB/TL) ZDB-PUB-230318-42; 1 more
- slc2a11b (solute carrier family 2 member 11b): (absent) slc2a11b<sa1577/sa1577> (TL) ZDB-PUB-120207-1
- sll: (decreased pigmentation) sll<tu43/tu43> ZDB-PUB-970210-32; (desaturated yellow) sll<tu43/tu43> ZDB-PUB-970210-32
- sox10 (SRY-box transcription factor 10): (morphology) sox10<t3/t3> ZDB-PUB-970210-20; (quality) sox10<tw2/tw2> ZDB-PUB-060503-2; (dead) sox10<t3/t3> ZDB-PUB-011109-12; 2 more
- sox5 (SRY-box transcription factor 5): (increased distribution) sox5<nub13/nub13> ZDB-PUB-180406-9
- stas: (decreased size) stas<tm57a/tm57a> ZDB-PUB-970210-32; (quality) stas<tc21> ZDB-PUB-060503-2; (quality) stas<tm57a> ZDB-PUB-060503-2; 19 more
- stw: (desaturated yellow) stw<tw29c/tw29c> ZDB-PUB-970210-32; (decreased pigmentation) stw<tw29c/tw29c> ZDB-PUB-970210-32
- tar: (increased fluorescence) tar<td9/td9> ZDB-PUB-970210-33; (quality) tar<td9> ZDB-PUB-060503-2; (low saturation) tar<td9/td9> ZDB-PUB-970210-32; 2 more
- tin: (decreased pigmentation) tin<tq266a/tq266a> ZDB-PUB-970210-32; (low saturation) tin<tq266a/tq266a> ZDB-PUB-970210-32
- tjp1a (tight junction protein 1a): (displaced to melanophore stripe) tjp1a<tnh009b/tnh009b> (TU) ZDB-PUB-150429-6
- ts: (absent) ts<two21/two21> ZDB-PUB-130605-17; (color pattern) ts<two21/two21> ZDB-PUB-130605-17
- tshr (thyroid stimulating hormone receptor): (increased amount) tshr<b1071/b1071> ZDB-PUB-140830-7; (cell projection decreased amount) tshr<b1071/b1071>; wprt22Tg ZDB-PUB-151225-1; (decreased amount) tshr<wpr23e1/wpr23e1> ZDB-PUB-140830-7
- unm_m106: (quality) unm_m106<m106> (AB) ZDB-PUB-060503-2
- unm_m143: (quality) unm_m143<m143> (AB) ZDB-PUB-060503-2
- unm_m615: (quality) unm_m615<m615> (AB) ZDB-PUB-060503-2
- unm_m652: (quality) unm_m652<m652> (AB) ZDB-PUB-060503-2
- unm_m666: (quality) unm_m666<m666> (AB) ZDB-PUB-060503-2
- unm_m682: (quality) unm_m682<m682> (AB) ZDB-PUB-060503-2
- unm_m722: (quality) unm_m722<m722> (AB) ZDB-PUB-060503-2
- unm_m741: (quality) unm_m741<m741> (AB) ZDB-PUB-060503-2
- unm_m783: (quality) unm_m783<m783> (AB) ZDB-PUB-060503-2
- unm_ta53b: (pigment granule composition) unm_ta53b<ta53b/ta53b> ZDB-PUB-970210-33; (low saturation) unm_ta53b<ta53b/ta53b> ZDB-PUB-970210-33; (low saturation) unm_ta53b<ta53b/ta53b> ZDB-PUB-970210-32; 1 more
- unm_tc233b: (decreased pigmentation) unm_tc233b<tc233b/tc233b> ZDB-PUB-970210-32; (desaturated yellow) unm_tc233b<tc233b/tc233b> ZDB-PUB-970210-32
- unm_tc249b: (desaturated yellow) unm_tc249b<tc249b/tc249b> ZDB-PUB-970210-32; (decreased pigmentation) unm_tc249b<tc249b/tc249b> ZDB-PUB-970210-32; (quality) unm_tc249b<tc249b> ZDB-PUB-060503-2
- unm_tj266c: (decreased pigmentation) unm_tj266c<tj266c/tj266c> ZDB-PUB-970210-32; (quality) unm_tj266c<tj266c> ZDB-PUB-060503-2; (desaturated yellow) unm_tj266c<tj266c/tj266c> ZDB-PUB-970210-32
- unm_tk254b: (morphology) unm_tk254b<tk254b/tk254b> ZDB-PUB-970210-16; (quality) unm_tk254b<tk254b> ZDB-PUB-060503-2
- unm_tm107: (quality) unm_tm107<tm107> ZDB-PUB-060503-2; (desaturated yellow) unm_tm107<tm107/tm107> ZDB-PUB-970210-32; (decreased pigmentation) unm_tm107<tm107/tm107> ZDB-PUB-970210-32
- unm_tn14: (low saturation) unm_tn14<tn14/tn14> ZDB-PUB-970210-33; (pigment granule composition) unm_tn14<tn14/tn14> ZDB-PUB-970210-33; (decreased pigmentation) unm_tn14<tn14/tn14> ZDB-PUB-970210-32; 2 more
- unm_tq262a: (quality) unm_tq262a<tq262a> ZDB-PUB-060503-2; (decreased pigmentation) unm_tq262a<tq262a/tq262a> ZDB-PUB-970210-32; (desaturated yellow) unm_tq262a<tq262a/tq262a> ZDB-PUB-970210-32
- unm_tu235b: (desaturated yellow) unm_tu235b<tu235b/tu235b> ZDB-PUB-970210-32; (decreased pigmentation) unm_tu235b<tu235b/tu235b> ZDB-PUB-970210-32; (quality) unm_tu235b<tu235b> ZDB-PUB-060503-2
- unm_ty105g: (decreased pigmentation) unm_ty105g<ty105g/ty105g> ZDB-PUB-970210-32; (desaturated yellow) unm_ty105g<ty105g/ty105g> ZDB-PUB-970210-32; (quality) unm_ty105g<ty105g> ZDB-PUB-060503-2
- unm_tz284: (desaturated yellow) unm_tz284<tz284/tz284> ZDB-PUB-970210-32; (decreased pigmentation) unm_tz284<tz284/tz284> ZDB-PUB-970210-32; (quality) unm_tz284<tz284> ZDB-PUB-060503-2
- unm_tz294: (decreased pigmentation) unm_tz294<tz294/tz294> ZDB-PUB-970210-32; (desaturated yellow) unm_tz294<tz294/tz294> ZDB-PUB-970210-32; (quality) unm_tz294<tz294> ZDB-PUB-060503-2
- unm_tz298: (quality) unm_tz298<tz298> ZDB-PUB-060503-2
- van: (quality) van<ty6d/ty6d> ZDB-PUB-060503-2; (decreased pigmentation) van<ty6d/ty6d> ZDB-PUB-970210-32; (desaturated yellow) van<ty6d/ty6d> ZDB-PUB-970210-32
- wei: (quality) wei<to11/to11> ZDB-PUB-060503-2; (desaturated yellow) wei<to11/to11> ZDB-PUB-970210-32; (decreased pigmentation) wei<to11/to11> ZDB-PUB-970210-32
- wib: (absent) wib<m384/m384> (AB) ZDB-PUB-970210-31
- wsh: (desaturated yellow) wsh<tm132e/tm132e> ZDB-PUB-970210-32; (decreased pigmentation) wsh<tm132e/tm132e> ZDB-PUB-970210-32; (desaturated yellow) wsh<tr255/tr255> ZDB-PUB-970210-32; 5 more
- yob: (low saturation) yob<tk13/tk13> ZDB-PUB-970210-32; (decreased pigmentation) yob<tc251/tc251> ZDB-PUB-970210-32; (low saturation) yob<tc251/tc251> ZDB-PUB-970210-32; 6 more
- yoc: (pterinosome composition) yoc<tm86/tm86> ZDB-PUB-970210-33; (low saturation) yoc<tm86/tm86> ZDB-PUB-970210-32; (decreased pigmentation) yoc<tm86/tm86> ZDB-PUB-970210-32; 1 more
